abnormal hair follicle bulge morphology
Mus musculus, Mouse Genome Informatics, Mammalian Phenotype annotations of single-gene genotypes

any structural anomaly in the area located in the bottom of the permanent portion of a resting (telogen) hair follicle where the cells of the external root sheath of the hair follicle are contiguous with the basal layer of the epidermis; this portion of the follicle is involved in the generation of a new hair at the onset of the hair growth cycle (anagen) and contains the hair follicle stem cells

Identifier: MP:0009759
Parent terms: is a abnormal hair follicle outer root sheath morphology

Genes whose perturbation gives this phenotype (5):
- Acer1 (alkaline ceramidase 1): Acer1<tm1a(EUCOMM)Wtsi>/Acer1<tm1a(EUCOMM)Wtsi> PMID:27126290
- Gsdma3 (gasdermin A3): Gsdma3<Ae>/Gsdma3<+> PMID:22155111
- Herc3 (hect domain and RLD 3): Herc3<tm1a(EUCOMM)Wtsi>/Herc3<tm1a(EUCOMM)Wtsi> PMID:24721909
- Kdm7a (lysine (K)-specific demethylase 7A): Kdm7a<tm1a(EUCOMM)Wtsi>/Kdm7a<tm1a(EUCOMM)Wtsi> PMID:24721909
- Pex3 (peroxisomal biogenesis factor 3): Pex3<tm1a(EUCOMM)Wtsi>/Pex3<tm1a(EUCOMM)Wtsi> PMID:24721909
